HP_ABNORMAL_MATERNAL_SERUM_SCREENING
Homo sapiens, MSigDB 2026.2.Hs, Human Phenotype Ontology

Abnormal maternal serum screening. An abnormally elevated or decreased level of a maternal serum marker analytes used in screening for aneuploidy. [https://orcid.org/0000-0002-6410-0882, PMID:19038077]

Exact source: HP:0011436

Members (9):
- CRB2 (crumbs cell polarity complex component 2)
- CYP11A1 (cytochrome P450 family 11 subfamily A member 1)
- IARS1 (isoleucyl-tRNA synthetase 1)
- ITGA6 (integrin subunit alpha 6)
- ITGB4 (integrin subunit beta 4)
- OCRL (OCRL inositol polyphosphate-5-phosphatase)
- PLEC (plectin)
- POR (cytochrome p450 oxidoreductase)
- RNF13 (ring finger protein 13)
